specific developmental disorder
Xenopus tropicalis, Alliance of Genome Resources disease annotations

A developmental disorder of mental health that categorizes specific learning disabilities and developmental disorders affecting coordination.

Identifier: DOID:0060038
Parent terms: is a developmental disorder of mental health
Child terms with annotated genes: fetal alcohol spectrum disorder (54); intellectual disability (929); communication disorder (92); stereotypic movement disorder (1); tic disorder (8); learning disability (15); Attention Deficit and Disruptive Behavior Disorders (64)
Further genes annotated only to more specific terms: 1067
Evidence codes: IEA electronic annotation

Associated genes (7):
- foxp4 (forkhead box P4): implicated via orthology, IEA based on FoxP (Dme)
- drd4 (dopamine receptor D4): implicated via orthology, IEA based on DRD4 (Hsa)
- foxp1 (forkhead box P1): implicated via orthology, IEA based on FoxP (Dme)
- bcl11a (BCL11A, BAF complex component): implicated via orthology, IEA based on Cph (Dme)
- bcl11b (BCL11B, BAF complex component): implicated via orthology, IEA based on Cph (Dme)
- foxp2 (forkhead box P2): implicated via orthology, IEA based on FoxP (Dme)
- foxp3 (forkhead box P3): implicated via orthology, IEA based on FoxP (Dme)
